mesodermal cell fate specification
Canis lupus familiaris, Gene Ontology annotations

The cell fate determination process in which a cell becomes capable of differentiating autonomously into a mesoderm cell in an environment that is neutral with respect to the developmental pathway; upon specification, the cell fate can be reversed.

Identifier: GO:0007501
Synonyms: mesoderm cell fate specification
Parent terms: is a cell fate specification; part of mesodermal cell fate commitment
Aspect: biological process
Evidence codes: IEA electronic annotation

Genes annotated directly (1):
- SIX2 (SIX homeobox 2): involved in, IEA
